# mRNA destabilization

Organism: Gallus gallus
Source: Gene Ontology annotations
Aspect: biological process
Evidence codes: IBA biological aspect of ancestor; IEA electronic annotation; ISS sequence or structural similarity

Any process that decreases the stability of an mRNA molecule, making it more vulnerable to degradative processes. Messenger RNA is the intermediate molecule between DNA and protein. It includes UTR and coding sequences. It does not contain introns.

Genes annotated directly (3):
- YTHDF3 (YTH N6-methyladenosine RNA binding protein 3): involved in, IBA; IEA
- ALKBH5 (alkB, alkylation repair homolog 5 (E. coli)): involved in, IBA; IEA
- YTHDF2 (YTH domain family, member 2): involved in, IBA; IEA

Genes annotated directly: involved in, IEA (7):
ZCCHC6 FXR1 RIDA GIGYF2 NANOS1 YTHDF1 FTO

Genes annotated directly: involved in, ISS (4):
PUM1, RBM24, METTL16, METTL14

Further genes annotated to more specific terms (43):
CNOT7, PARN, AGO2, ZC3H12C, PABPN1L, CPEB3, MOV10, PATL2, RC3H2, ZC3H12B, PLEKHN1, CNOT1, KHSRP, PDE12, RC3H1, TARDBP, PAN3, PATL1, DHX36, LSM1, TRIM71, DCP1B, ZFP36L1, ZCCHC11, SAMD4A,
CNOT9, ZFP36L2, CNOT8, NOCT, ZC3H12D, AGO3, DCPS, DIS3L2, PNLDC1, UPF1, CNOT4, DCP1A, DND1, PAN2, PNPT1, PIWIL1, ZC3H12A, DCP2

Identifier: GO:0061157
Parent terms: is a negative regulation of gene expression; is a regulation of mRNA stability; is a RNA destabilization; is a positive regulation of mRNA catabolic process
Child terms with annotated genes: nuclear-transcribed mRNA catabolic process, deadenylation-dependent decay (23); miRNA-mediated gene silencing by mRNA destabilization (5); 3'-UTR-mediated mRNA destabilization (17); polyadenylation-dependent mRNA catabolic process (1); siRNA-mediated gene silencing by mRNA destabilization (1); piRNA-mediated gene silencing by mRNA destabilization (2); transposable element silencing by mRNA destabilization (3); polyuridylation-dependent mRNA catabolic process (3)
